Ethionine
Homo sapiens, DSigDB

Evidence: PubChem bioassay activity

Targets (1):
- CYP1A2 (cytochrome P450 family 1 subfamily A member 2)
